host outer membrane
Pseudomonas aeruginosa PAO1, Gene Ontology annotations

The external membrane of Gram-negative bacteria or certain organelles such as mitochondria and chloroplasts; freely permeable to most ions and metabolites, occurring in a host cell.

Identifier: GO:0044384
Parent terms: is a host cell membrane
Aspect: cellular component
Evidence codes: IEA electronic annotation

Genes annotated directly (1):
- oprG (outer membrane protein OprG): located in, IEA
